Disease: Watson syndrome
Species: Homo sapiens
Database: Rat Genome Database disease ontology annotations
Description: A RASopathy characterized by pulmonic stenosis, cafe-au-lait macules, decreased intellectual ability, and short stature that has material basis in heterozygous mutation in the NF1 gene on chromosome 17q11.2.
Identifier: DOID:0070483
Synonyms: cafe-au-lait macules with pulmonary stenosis; cafe-au-lait spots with pulmonic stenosis; WTSN
Parent terms: is a autosomal dominant disease; is a RASopathy; is a pulmonary valve stenosis; is a Cafe-au-Lait Spots; is a Dwarfism
Evidence codes: IAGP association of genotype and phenotype

Genes annotated directly (1):
- NF1 (neurofibromin 1): IAGP from ClinVar; IAGP from OMIM; IAGP from ClinVar PMID:10094256; 19 more
